Hepatic Granuloma
Homo sapiens, Harmonizome dataset DisGeNET Gene-Disease Associations

Link: https://www.disgenet.org/browser/0/1/0/C0745754
Set type: disease
Association: gene-disease associations curated from genetic association studies
Measurement: genetic association by data aggregation from genome-wide association and other genetic association studies

Genes (8):
- CCL2 (C-C motif chemokine ligand 2)
- TNF (tumor necrosis factor)
- IL10 (interleukin 10)
- FOXP3 (forkhead box P3)
- TNFRSF1A (TNF receptor superfamily member 1A)
- IL4 (interleukin 4)
- LOX (lysyl oxidase)
- BATF3 (basic leucine zipper ATF-like transcription factor 3)
